Set: H3K27me3 Peripheral Blood Mononuclear Primary Cells
Species: Homo sapiens
Database: Enrichr library Epigenomics Roadmap HM ChIP-seq
Set type: genes marked by a histone modification in a cell type, from ChIP-seq
Resource: http://www.roadmapepigenomics.org/

Genes (1435):
SLAMF9, ZEB1-AS1, PON3, TBC1D16, TBC1D12, KCND2, ALOX15B, KIR3DL2, SCG5, CDH13, LBH, GRM5, NRG1, EPHX4, BPIFA1, CAND2, PTPRD, CNTLN, FAM171B, RHPN1, SPRR2B, ENTPD3, ALK, REEP2, BASP1,
KATNAL2, AKR1E2, CREB3L1, PTPN14, IGF2BP1, TLL1, ANKRD50, NSUN7, PSG6, B3GALT5, GPRASP2, LIME1, KRTAP9-3, RASEF, MEPE, FXYD6P3, RHPN2, CYP19A1, TRPA1, MARVELD2, BEX2, PSG9, SPRY2, SLC2A2, COBLL1,
TSPAN6, MNX1, EPHA3, DLG5, ZNF804B, CNTNAP5, EPHB4, EPHX1, ELANE, CEACAM1, ZBTB47, SYN3, CEACAM5, SPRR2E, NRP2, SERPING1, ABCA3, SLC10A4, ZNF853, SEC14L2, TRIM47, KCNAB1, ENDOU, ELOVL6, NHSL2,
PAM, SLC5A9, ELOVL2, TLE2, PIEZO2, MEIS1, CNTN1, TSPAN5, NRK, PRSS50, LCE1B, ARVCF, MT2A, SLC4A10, ENOX1, AHCY, GP5, IFNA1, HECTD2, FLT4, ENO2, CHST8, SETBP1, LSR, IL1B,
MYO3A, ADAM22, OR2J2, UGT1A8, GAMT, MAMDC2, OR6N1, FAM178B, GPR156, ACADL, SLC16A14, KRTAP2-3, OR4N4, KRTAP2-2, EPHA7, CBLN4, CEACAM7, CMTM8, SIGLECL1, FNDC8, IGDCC3, KRT36, PYGO1, COL6A2, ADAMTS5,
EFNA1, B4GALT2, OR2AG1, SH3BP4, GP2, OR1J1, LGI3, GPR42, ALDH5A1, SMAD1, PRLH, WNT8B, TRPM3, COLEC12, RAB31, RIMS1, WDFY3, SEMA3F, MATK, SLC18A3, KIR3DL3, SOX13, RPS6KL1, CDO1, SLC27A2,
ESRRG, OR6C2, MLLT3, CLDN5, PLSCR4, GAB1, DSC2, TPST1, CYP4F22, LDLRAD2, KRTAP5-2, FCN1, VLDLR, MIR382, KRABD3, ECT2L, ADAM6, DPYSL2, SEC14L4, PRDM14, SMAD6, SRPX, KCNH7, LAMA2, FHOD3,
SYT10, BSND, SNX25, SNX22, PTPRN2, ZNF365, GAS2, IL17D, SGK1, OR1S2, PSG1, AADACL3, PFN2, KIR2DS5, SLC2A14, KRTAP5-5, GRIK5, MIR184, TBC1D30, KRTAP4-12, MYO7B, KCNG1, CHST9, CTXN2, MCHR1,
RORA, MAP9, CR1, MIR346, B3GNT7, SALL2, MAST4, OLFM3, DOC2A, TTC7B, DENND2A, KCNJ12, FUT9, RTKN, CCDC74B, WDR17, RSPH4A, ANKUB1, CPNE2, GSG1L, MIR153-2, TNC, SLC47A1, DPYS, KRTAP9-2,
HOXA1, LPCAT2, LRRTM1, IGLL1, SFRP4, ADAMTS20, TSC22D3, PEG10, FBXO32, COL9A3, MEOX1, IL36R, ME1, PLXDC2, WDR72, EDN1, SHANK3, GPRC5A, CCDC136, COL1A2, LOXL2, VSX2, PRR16, NUP62CL, WNT10A,
B4GALNT2, NME5, CSTL1, PSD2, MAP3K15, DNAH9, PRKAA2, OR1E3, ALPG, LTBP2, PELO, DACH2, CNTNAP2, CNTN5, KRT6C, RYR1, DUSP26, SULT6B1, NCR1, KCNK18, MTUS1, SCUBE3, WNT9B, ANKLE1, TSPAN15,
CDKL1, NPFFR2, TNK1, BEX1, TMEFF2, DNAH5, AKR7L, TUBB6, STAC, IL1RAPL1, KHDRBS2, PTGDR, KLF5, LYPD3, TGM5, SV2A, KIR2DL5B, TAC1, GPRC5D, MYBPC2, UNC80, PCOLCE2, OR2J3, TAAR9, SLC29A2,
CKB, MC5R, ACE, ADAM32, IL17C, SOWAHC, MPV17L, SPRR2A, NKX1-2, SERHL, MRGPRX2, OR6Y1, TBL1Y, MALL, RAB42, CXCL6, MTSS1, CALB1, DNAH6, SLC4A4, ADORA2B, CPNE9, ARG2, TCEAL3, KRTAP9-8,
AK1, PSG3, ACSS3, CC2D2A, ZFPM2, SBSN, TRPC6, CYP2W1, OR1S1, NPY5R, RAPGEFL1, HCN1, GABRR3, KCNE3, LRRN1, SLC12A8, CFAP263, SPRR2F, RPS6KA6, SLC5A5, LRRIQ1, RSPO2, DAPL1, EIF5A2, CABLES1,
SYCP1, CASKIN1, GREM2, DOK5, PRDX2, CDC42EP1, GAS6, PLA2G12B, OR4N2, ANO3, NOTUM, IFNA13, RNF212, CD8B2, KIR3DP1, PGLYRP4, ATP6V1C2, SGSM1, CHD7, FLG2, IL1RAPL2, ADAM12, MB, ARHGAP36, SV2C,
MMP28, SLC6A4, POU3F2, CCDC74A, ERRFI1, NLGN4Y, C2CD4C, GFRA3, RAB19, UGT1A9, PTPRE, FST, ST8SIA1, FER1L6, AIFM2, VWDE, ANKRD33B, OR8A1, GRM1, DNMT3B, MYBPH, VSTM4, HEPACAM, IFNA21, RTN4R,
CA14, OR4N4C, CSDC2, TSPAN11, PGPEP1L, GPR50, NKAPL, CEACAM19, NOL3, OR5A2, STMN2, SMAGP, TBX5, FCRLB, CCDC78, PGR, GDAP1L1, MIR139, GDPD4, CCR10, MMP11, CLDN11, BIVM, IFNA17, GRIN3A,
TBC1D9, KLHL23, PRSS12, BACH2, ADAMTS10, COL14A1, BMP8B, UGT1A10, ADAMTSL3, SPAG17, NOL4, HAMP, NEUROD1, PSG8, TBL1X, DPY19L2P2, FBXL7, SLC29A1, MAP6, LINGO3, GPR37L1, TRIL, ARID3C, GOLIM4, GTF2IRD1,
TNFRSF13C, TUBB2A, KY, ALPP, SHISA6, PALMD, IL11, GAL3ST2, IGFBP6, MIR137, KDR, SYNPR, PTPRO, SOX1, AKR7A2, DAPK1, FMN1, WNT7A, ANXA2P2, SLC6A20, CERS1, GALNT5, CPNE7, F2R, MREG,
FRMD3, PCDH10, MAGI2, LILRA5, ARHGAP8, DTX1, GIPC3, TBC1D4, FLT3, CALCA, ZNF506, FMNL2, CDH7, ERBB4, CRISPLD1, IFNA8, ADAMTS19, IL25, LCE1C, SLC46A1, SNPH, C1QTNF2, BHLHA15, SPRED3, NID1,
DSC3, MITF, PTGER1, CWH43, CLEC12B, SAXO4, TECTB, CAMK1G, SYCE1, ADAMTS17, RFX8, LRFN3, ARMCX5-GPRASP2, PACSIN3, SCCPDH, PTPRG, WNT3A, ZNF483, PRRT1, IRAK3, MIR7-3, TMEM235, FERD3L, TM6SF2, KRTAP2-1,
ABO, GLI3, CHP2, SHISA3, ADRA1A, RPP25, GLT1D1, ZDHHC11, ITGB8, RAB9B, TCF24, CDH16, CACNA2D2, FBXO39, RGS22, IFNA4, PCSK4, SCN9A, ARHGAP42, HECW2, GABRA2, KRT6B, MYO7A, FCRL5, HSD17B14,
HAGHL, LDB2, TMT1B, PAPPA, GSN, ASB15, PDGFD, CXCL1, SPON1, PLA2G2D, BMP8A, UGT1A7, SYT1, SPACA1, PIK3R3, CXCL5, SPRR2D, PPP4R4, BCAR3, SRSF12, ZDHHC22, HR, IL9, KRTAP9-7, KIR2DS1,
DNAH11, UGGT2, CMTM2, GOLGA7B, KCTD1, PHLDA2, EGFL6, RBM11, KRT28, OXCT2, RASGEF1A, SMO, CLDN9, KLK1, KRT83, CER1, FZD10, DHRS3, HAS3, SLC6A9, TEX9, KCNH8, CYP11A1, PNMA3, PNMT,
LDLRAD1, PLOD2, OLIG1, BMP6, MAGI1, SLC2A3, PKIA, OTOS, ROBO2, UPK2, MCOLN2, CDH8, CHDH, ACTBL2, RASL10B, EXTL1, OR6P1, RBM24, GRM3, CA3, PLCG2, GPR39, TCF23, LRFN5, KIT,
UNC5D, SERPINE1, SLITRK1, KCNJ2, FAM81B, LRRC25, CGREF1, ETV1, PIGZ, SLC26A8, GJA10, ITGB5, SGCZ, SSTR1, BDH1, CGB8, DENND5B, HORMAD2, AADAT, OIT3, PF4, PRRT2, LDHAL6B, OR5B2, OR2W1,
MEX3D, ZSWIM2, TLR2, CFTR, UCP1, IL33, GPX6, MMP24, A1BG, MIR449C, NPNT, GRHL1, OR2AG2, SYTL2, COLEC11, WWC1, PDZRN4, RAB32, CDC20B, DEPDC1, ANKRD45, CXCL3, TBX21, MYOCD, KCNK5,
JMY, RHOV, LRP1B, ALPI, ZBTB8A, LHB, OR6C1, NR1H4, IGLL5, GRK1, DACH1, CLDN1, IGFBP7, FCER1A, GPC4, SLC7A7, CDCP1, BOLL, BMPR1B, FCN2, GRXCR2, LMO3, NEIL1, FOXI2, ESRP2,
GIPC2, DEFB126, SLC34A2, NALCN, CHSY3, GULP1, SEMA6D, SH2D1B, GPR6, OSGIN1, KIR2DS3, GNG13, IFNA2, CHODL, GPC6, UST, SPACA7, OR7A17, OR10H3, ZCCHC18, GNMT, GRIA2, GPR88, PLXNB1, NMU,
CYP2S1, PTPRR, SYNE2, TMEM163, DPY19L2P1, CSRP2, DNM3, KLHL10, LDHAL6A, MMP10, PRSS35, FAM81A, CDH11, GSTA3, SLC4A3, BEND5, GABRB1, EPCAM, PLCXD3, GABRB2, STMN3, GALNT13, SOWAHB, TSSK3, TFAP2D,
IRS2, CHAT, GAL, SORCS1, CXCL2, MIR147B, KLF4, JDP2, KRTAP12-2, HS3ST3A1, SEMG2, NRXN1, CCDC63, TRHDE, METTL21C, CYYR1, SNX31, OR1N2, CTSG, NEK5, EML6, ITGA1, GRIK1, GPT2, UCN,
NKAIN3, TGFB2, SDK2, CLEC14A, CALCR, PRSS33, ASAP1, PABPC4L, KCNN2, CYP4F3, COL9A2, MAMLD1, URI1, GCKR, MAP3K9, OR56A3, MYH11, CHRNE, ZNF385B, NPPB, PCDHA10, ENO4, LRRN4, LRIG3, KCNMB4,
NRCAM, PENK, CD24, ITPRIPL2, COCH, KIR2DL5A, PRRG4, OR10G3, ACHE, CD302, ZNF454, VAV2, NFAM1, PYCR1, BCL7A, DSP, RAB23, DIRAS1, FCRL3, POPDC3, DMRTA2, CHIT1, TCEA3, GDF11, GRIN2D,
MEF2B, PTPN21, TMOD2, DPY19L2, PDE5A, PLVAP, SLC27A6, SETD7, MIRLET7A2, SYDE2, HMGCS2, BEST2, FFAR3, TMEM145, OR2J1, IL13RA1, RAB11FIP3, SOCS6, SIX4, CST6, PARD6G, EOMES, SCIN, SEZ6L2, MPZL2,
SASH1, GALNTL6, HTR2C, NETO2, OR51A7, SPRR2G, RHPN2P1, ZNF679, AOX2P, CDH2, RGS4, MAPK8IP1, AKR1D1, CCDC110, RAD21L1, GXYLT2, FILIP1, MYBL1, CPNE4, MCOLN3, BACE1, DKK2, MS4A13, NPTXR, TUSC3,
OR51S1, MAP7D2, MMP16, LELP1, EYA1, KRTAP9-6, MAP1A, FOXB2, UNC45B, SMPDL3B, CYBRD1, GPR158, LNX1, ADAM23, FZD1, TPM3, TBXA2R, GNAS-AS1, RHBDL1, FBXO41, NETO1, ARNT2, DCC, KIR2DP1, NLGN4X,
CHAD, SPINT1, PALM3, CLGN, GAD1, ADCY2, OR8B12, KCNG3, ACOT12, SORCS2, KIR2DS2, ATRNL1, MAP2, PCDHGA9, RALYL, OR7A10, ADAMTS12, AK7, HLF, FSIP2, TAS2R39, SLC30A4, KRTAP5-10, KIR3DS1, CA13,
SYNC, PHYHIPL, IGFBP4, PPP1R42, LUZP2, KRTAP2-4, ZNF486, FN3K, BTC, PRKD1, RAC3, ZSCAN18, CTNND2, EREG, HS6ST1, DOC2B, CADPS, RADIL, OR51G2, TMEM40, PDE3A, F2RL1, CPVL, RBMS1, ZNF121,
NPY, COL11A1, CNKSR2, OPHN1, PRKCA, GRIA4, PLEKHD1, CDH6, SLC38A1, LPO, GTF2A1L, SNTG1, HPDL, NTRK2, COL8A1, NKX6-3, DOC2GP, VIPR2, SPHKAP, CELF4, RBM46, SIGLEC1, KIAA1217, GPR135, KRTAP9-4,
PGM5, ITGA11, GPR149, MME, QRFPR, SESTD1, NANOS2, CEACAM6, HNF4A, AKAP12, IFNA16, ZEB1, ABCA17P, MT1X, SPATS1, KCNH4, IQGAP3, SLC22A3, LOX, TMEM47, SLC40A1, ANXA2, PPP1R3G, MIR130A, ROR1,
ARL10, NPB, GPR20, CD177, CHI3L1, FUT2BP, APOE, ELAVL2, KBTBD13, PDGFRL, GPR179, OR6K2, ZCCHC12, PLXND1, CHL1, GRIN3B, ATP10A, ZNF205, SEMG1, KLHL34, SARM1, CTNNA2, PLIN4, MOCOS, SLITRK3,
ZNF471, SCN1B, GRIA3, FCGR2A, FGFBP1, KIF21A, DOCK3, PATE1, TRIB2, MRGPRX3, DSG2, WDR64, CERS4, HAS1, NPPC, CLSTN3, KCNIP4, ZNF722, KCTD14, OR1E1, IL17RB, RNASE13, CD209, GLRA3, RAD51AP2,
TSHZ2, OVGP1, SRGAP1, GPR37, OSBP2, OR10S1, GALNT10, PLCE1, SLC6A15, RASSF8, TCEAL5, DAGLA, GCG, ADAP2, COL24A1, NEO1, GPM6B, TUFT1, RAG1, SLC47A2, CNTNAP1, PDGFC, OR5B3, SLC30A8, GSTA5,
PSG4, ELN, CLEC3A, FZD6, KIR3DL1, KCNB2, BCL6B, MACROD2, NMBR, TACR3, ANGPTL2, FRMPD4, MTNR1B, GRID2, MEOX2, STEAP3, TUBA8, NPY2R, ADCY6, L3MBTL4, SYDE1, HIP1R, EPS8L1, GALNT14, TMEM240,
EDNRA, SEMA3C, RARRES1, REEP6, PTGS2, S1PR5, KRTAP4-6, DPYSL3, SGIP1, DNALI1, AEBP1, EFEMP1, CRB3, MAOB, NAALAD2, ANO4, KRTAP5-7, DLL4, IL1RN, IFNA10, LONRF2, TPBG, GABBR2, KCTD3, MIPOL1,
DRD1, GSTA1, GRM7, SYT7, BICC1, IFNA14, CD8B, NLGN1, MRGPRX4, CSMD2, PHLDA3, KIR2DL2, FCRL6, TMEM130, TMEM196, MIR134, FAM110B, CD8A, HCN2, FGF12, MNS1, WNT4, TRAM1L1, MAPK10, IRX1,
SNAI1, RASD1, NEGR1, KRTAP9-9, NEXN, SERPINB7, ANKRD13B, PRRX1, AOX1, ARHGEF37, IFNA5, WFDC10A, HTRA4, CACNA2D1, TMEM59L, HS6ST3, C1QTNF4, ZIC3, GPR25, IL23R, GNA14, SLC29A4, KRTAP4-11, GNAT2, TBC1D8B,
SAMD5, SERPINB12, PTGFR, VWC2, LIN7A, TNP1, RBFOX1, IRS1, KCNV1, KRTAP12-3, TMEM176B, GPNMB, AMIGO1, GUCY1B2, ZNF735, LMO2, ECE1, SLC24A2, SFRP5, GRM6, FBXL16, LCE6A, CAMK4, NKX6-2, CEND1,
SLC17A4, KRT27, HOTAIRM1, SPESP1, ESX1, SRY, GALNT3, VWCE, PLD1, PATE2, PTGS1, AIRE, OR10H4, PDLIM4, CASKIN2, CAPSL, UCN3, BCAM, OR6K3, KCTD8, FSTL1, B4GALNT3, DIP2C, CCDC40, CLIP2,
FXYD6, EPOR, VSNL1, OR7G3, GSTA2, LRRK1, SCRT1, CENPV, KCNMB2, TCF7, PRX, FIGN, KCNJ18, PAK3, CHN2, MIR379, HEY2, SPTSSB, TRPC3, PTGER2, TRPC4, FUT2, EDA, BPIFA2, CRYBB2,
PAH, OR2AT4, AR, SLC24A3, ARHGEF16, LRRK2, NBEA, LRRC3B, KRT6A, ZDHHC11B, TFAP2E, IFNA6, IL1R2, NHSL3, EGR2, SYNJ2, CIITA, DBX2, SYT12, PRKG1, FAT4, PF4V1, PTPN13, PLAG1, LCE1E,
MIR92B, CGB5, KIR2DS4, DOCK1, ZFYVE28, ARK2C, SLC22A7, MIR133B, ADAMTS16, FBXO16, CAPN8, HAPLN3, KRTAP4-7, KIR2DL3, SNX32, VGLL3, WFDC10B, MFSD2B, FAM135B, SLC5A7, DIO3, SLC25A21, DACT1, CGB2, IL12B,
IL36B, PROS1, NRARP, GDF15, FMN2, AASS, BORCS8-MEF2B, IL3RA, SLC22A23, LMTK1, LRRC20, VPS37D, EPHA6, GRXCR1, NTSR1, GLIPR1L1, GDF1, SLC6A2, BCL2L14, RTBDN, VSIG10, CRP, CGB1, KIR2DL1, PROKR1,
FAP, OR10J5, KLC2, SCUBE1, KCNC2, PRSS48, ASXL3, LRIG1, PLA2G7, KCNIP3, PROK1, IFNA7, CADM1, HIVEP3, TRPC7, DOCK5, ALOX5, OR10T2, MYH6, NR0B1, NDP, CABYR, OR56B4, FBLN7, BCL11A,
TUBB4A, KLHL14, PLEKHA7, SPDYE4, LRRC4, SIGLEC24P, P4HA2, PSG7, OR8B8, ADAMTS3, LRRC18, MIR193A, NRG2, TPH2, PTGES, GNG11, PCLO, KIR2DL4, TGIF1, RUNDC3B, ANPEP, VEGFA, GPM6A, HTR6, FAM184B,
WNT2, ENC1, CNTN4, ENAH, SERHL2, ZFP37, PDK4, NTNG1, PARD3B, ST3GAL6, WASF3, EPHA5, OR52N5, DKKL1, TMEM229A, PDE1C, ALPK3, GAS2L3, CR1L, NCAM2, FRMD5, NXNL2, TFAP2C, ZNF804A, SLCO5A1,
SYNGR1, CCDC102A, CGB7, SEC14L5, NOAZFP, SLC12A1, AKR7A3, FGF20, MFAP2, C2CD4A, PDLIM1, PNMA2, PCDH17, GABRE, KCNQ5, GRB14, CHRNB1, NLGN2, PTGER3, TEKT2, SEC31B, AIF1L, LHX5, RHOBTB3, SACK1A,
DLX4, CGB3, BGN, LATS2, HSPA2, HIC1, MIXL1, GREB1L, TNFRSF18, CEACAM20
